Gene list: Human adenovirus 3+7 maturation protein IVA2 (gene: IVa2)
Species: Homo sapiens
Database: Enrichr library Virus-Host PPI P-HIPSTer 2020
Set type: human proteins that interact, or are predicted to interact, with a virus or viral protein
Resource: http://phipster.org/

Genes (76):
- ABCA1 (ATP binding cassette subfamily A member 1)
- ABCA10 (ATP binding cassette subfamily A member 10)
- ABCA12 (ATP binding cassette subfamily A member 12)
- ABCA2 (ATP binding cassette subfamily A member 2)
- ABCA3 (ATP binding cassette subfamily A member 3)
- ABCA5 (ATP binding cassette subfamily A member 5)
- ABCA6 (ATP binding cassette subfamily A member 6)
- ABCA7 (ATP binding cassette subfamily A member 7)
- ABCA8 (ATP binding cassette subfamily A member 8)
- ABCA9 (ATP binding cassette subfamily A member 9)
- ABCB1 (ATP binding cassette subfamily B member 1)
- ABCB10 (ATP binding cassette subfamily B member 10)
- ABCB11 (ATP binding cassette subfamily B member 11)
- ABCB4 (ATP binding cassette subfamily B member 4)
- ABCB5 (ATP binding cassette subfamily B member 5)
- ABCB8 (ATP binding cassette subfamily B member 8)
- ABCB9 (ATP binding cassette subfamily B member 9)
- ABCC1 (ATP binding cassette subfamily C member 1 (ABCC1 blood group))
- ABCC10 (ATP binding cassette subfamily C member 10)
- ABCC11 (ATP binding cassette subfamily C member 11)
- ABCC12 (ATP binding cassette subfamily C member 12)
- ABCC2 (ATP binding cassette subfamily C member 2)
- ABCC3 (ATP binding cassette subfamily C member 3)
- ABCC4 (ATP binding cassette subfamily C member 4 (PEL blood group))
- ABCC5 (ATP binding cassette subfamily C member 5)
- ABCC6 (ATP binding cassette subfamily C member 6)
- ABCC8 (ATP binding cassette subfamily C member 8)
- ABCC9 (ATP binding cassette subfamily C member 9)
- ABCD2 (ATP binding cassette subfamily D member 2)
- ABCE1 (ATP binding cassette subfamily E member 1)
- ABCG2 (ATP binding cassette subfamily G member 2 (JR blood group))
- ABCG4 (ATP binding cassette subfamily G member 4)
- ABCG5 (ATP binding cassette subfamily G member 5)
- ABCG8 (ATP binding cassette subfamily G member 8)
- APP (amyloid beta precursor protein)
- ATM (ATM serine/threonine kinase)
- BAG3 (BAG cochaperone 3)
- BRCA1 (BRCA1 DNA repair associated)
- CBL (Cbl proto-oncogene)
- CDK2 (cyclin dependent kinase 2)
- CFTR (CF transmembrane conductance regulator)
- CHTF18 (chromosome transmission fidelity factor 18)
- CSNK2A1 (casein kinase 2 alpha 1)
- CTNNB1 (catenin beta 1)
- DHX15 (DEAH-box helicase 15)
- ELAVL1 (ELAV like RNA binding protein 1)
- ESR1 (estrogen receptor 1)
- EZR (ezrin)
- FN1 (fibronectin 1)
- GRB2 (growth factor receptor bound protein 2)
- GSK3B (glycogen synthase kinase 3 beta)
- HSPA5 (heat shock protein family A (Hsp70) member 5)
- ISG15 (ISG15 ubiquitin like modifier)
- MSN (moesin)
- NPM1 (nucleophosmin 1)
- OPA1 (OPA1 mitochondrial dynamin like GTPase)
- PSMD4 (proteasome 26S subunit ubiquitin receptor, non-ATPase 4)
- RAD23B (RAD23 nucleotide excision repair protein B)
- RAD50 (RAD50 double strand break repair protein)
- SRC (SRC proto-oncogene, non-receptor tyrosine kinase)
- STAT1 (signal transducer and activator of transcription 1)
- STAT3 (signal transducer and activator of transcription 3)
- SUMO1 (small ubiquitin like modifier 1)
- SUMO2 (small ubiquitin like modifier 2)
- TAP1 (transporter 1, ATP binding cassette subfamily B member)
- TAP2 (transporter 2, ATP binding cassette subfamily B member)
- TARS1 (threonyl-tRNA synthetase 1)
- TERF1 (telomeric repeat binding factor 1)
- TERF2 (telomeric repeat binding factor 2)
- TK1 (thymidine kinase 1)
- UBB (ubiquitin B)
- UBC (ubiquitin C)
- UBD (ubiquitin like modifier D)
- VCP (valosin containing protein)
- YWHAE (tyrosine 3-monooxygenase/tryptophan 5-monooxygenase activation protein epsilon)
- YWHAQ (tyrosine 3-monooxygenase/tryptophan 5-monooxygenase activation protein theta)
